translation elongation factor activity
Schizosaccharomyces pombe, Gene Ontology annotations

Functions in chain elongation during polypeptide synthesis at the ribosome.

Identifier: GO:0003746
Parent terms: is a translation factor activity
Aspect: molecular function
Evidence codes: EXP inferred from experiment; IBA biological aspect of ancestor; IEA electronic annotation; IGI genetic interaction; ISO sequence orthology; ISS sequence or structural similarity

Genes annotated directly (8):
- eft201 (translation elongation factor 2 eft201): enables, ISO (part of cytoplasmic translational elongation); IBA
- eft202 (translation elongation factor 2 eft202): enables, ISO (part of cytoplasmic translational elongation); IBA
- guf1 (GTPase GUF1): enables, ISO
- SPOM_SPAC29A4.02C (translation elongation factor EF-1 gamma subunit): enables, IEA; ISO
- tef3 (translation elongation factor eEF3): enables, IGI with UniProtKB:P16521 PMID:29300771; IBA; IEA
- tef5 (translation elongation factor 1 subunit beta): enables, IEA; ISO
- tsf1 (translation elongation factor EF-Ts Tsf1): enables, EXP (part of mitochondrial translational elongation) PMID:15695360; IEA; IBA
- tuf1 (translation elongation factor EF-Tu Tuf1): enables, EXP (part of mitochondrial translational elongation) PMID:15695360; IEA; ISS; IBA

Genes annotated directly: enables, IEA; IBA (6):
mef1, tef101, tef102, tef103, tif51, tif512
